TG(16:1(9Z)/18:4(6Z,9Z,12Z,15Z)/22:2(13Z,16Z))
Homo sapiens, Harmonizome dataset HMDB Metabolites of Enzymes

Link: http://www.hmdb.ca/metabolites/HMDB48953
Set type: metabolite
Association: protein-metabolite associations by manual literature curation
Measurement: association by literature curation

Genes (34):
APOA1, APOA4, APOA5, APOB, APOC3, APOE, CD36, CEL, CES1, CETP, CPT1A, CPT1B, CPT2, DGAT1, DGAT2, LIPA, LIPC, LIPE, LIPF, LIPG, LPL, MGLL, MOGAT1, MOGAT2, MOGAT3,
MTTP, P4HB, PLB1, PNLIP, PNLIPRP1, PNLIPRP2, PNPLA3, PNPLA4, SLC27A1
